neuron intrinsic apoptotic signaling pathway in response to oxidative stress
Mus musculus, Gene Ontology annotations

The series of molecular signals in which an intracellular signal is conveyed to trigger the apoptotic death of a neuron. The pathway is induced in response to oxidative stress, a state often resulting from exposure to high levels of reactive oxygen species, and ends when the execution phase of apoptosis is triggered.

Identifier: GO:0036480
Parent terms: is a intrinsic apoptotic signaling pathway in response to oxidative stress; part of neuron apoptotic process
Aspect: biological process
Evidence codes: IEA electronic annotation; ISO sequence orthology

Genes annotated directly (2):
- Map3k5 (mitogen-activated protein kinase kinase kinase 5): involved in, IEA; ISO
- Daxx (Fas death domain-associated protein): involved in, ISO
